microRNA set: mir-600
Organism: Homo sapiens
Source: miEAA, miRBase Family precursor

microRNAs (1):
- hsa-mir-600
